Organism: Homo sapiens
Source: Enrichr library Reactome 2022
Set type: genes taking part in a curated pathway
Resource: https://reactome.org/download-data

Genes (120):
CSPG5, HS6ST2, AGRN, HS6ST3, B3GNT4, NDST4, SLC26A1, SDC4, NAGLU, XYLT1, GLB1L, HS3ST2, NDST1, HS3ST3A1, B3GAT3, OMD, B4GALT4, CHSY1, HPSE, NCAN, SDC2, B3GAT2, CHST3, OGN, FMOD,
SDC1, KERA, HS2ST1, GLCE, CHST2, HMMR, DCN, B4GALT1, ACAN, PAPSS1, DSEL, GPC1, ST3GAL1, GPC6, HS3ST5, STAB2, HEXA, HAS3, ST3GAL3, DSE, ST3GAL2, SLC35B2, CHORDC1, CHST1, HS6ST1,
CSPG4, SPAM1, CHST13, CSGALNACT1, NDST3, SDC3, HAS2, SLC35B3, HYAL2, PRELP, SLC35D2, IDS, GPC3, GLB1, B4GAT1, CHST14, BCAN, HEXB, GPC2, B4GALT3, VCAN, LYVE1, UST, HS3ST3B1, BGN,
HPSE2, B3GAT1, GPC4, CHSY3, B4GALT2, HS3ST4, CHST11, CHST7, CHPF2, B3GNT7, ST3GAL4, HS3ST1, XYLT2, SGSH, HS3ST6, HYAL3, CEMIP, ST3GAL6, PAPSS2, EXT1, CSGALNACT2, GPC5, HSPG2, ARSB, CD44,
CHST15, CHPF, SLC26A2, B4GALT6, NDST2, CHST12, CHST6, SLC9A1, IDUA, B4GALT7, GNS, CHST5, CHST9, GUSB, B3GNT3, B4GALT5, LUM, B3GNT2, B3GALT6, ABCC5

Gene set: Glycosaminoglycan Metabolism R-HSA-1630316
